Leukemia_Andersson05_32genes
Homo sapiens, GeneSigDB

Table S11 Table showing the genes identified by discriminatory analysis comparing B-lineage ALLs with or without IGH@/MYC- rearrangements (P 0.002) *Value from discriminatory analysis  a high value indicates a high correlation with the corresponding class 2.
#The plus (+) sign indicates upregulation in B-lineage ALLs without IGH@/MYC  and the minus 
(-) sign indicates upregulation in cell lines with IGH@/MYC.

Tissue: Leukemia
Study organism: Human
Platform: Custom cDNA Array
Source paper: PMID 15843827, TableS111

Genes (26):
MEF2C, AHCY, CASP5, BMP7, ERGIC1, UPF3A, ARHGAP21, PPARA, FMNL2, NUP210, BTBD2, MACF1, HSPD1, MRPL48, DUSP3, NEIL1, MRPS21, SERPINH1, REEP5, DDX21, TCAF1, BCL2L11, ZFP30, CD58, LRRC8C,
EIF2S3
